Disease: short-rib thoracic dysplasia 14 with polydactyly
Species: Rattus norvegicus
Database: Rat Genome Database disease ontology annotations
Description: An asphyxiating thoracic dystrophy that has material basis in homozygous mutation in the KIAA0586 gene on chromosome 14q23.
Identifier: DOID:0110096
Synonyms: SRTD14
Parent terms: is a asphyxiating thoracic dystrophy; is a autosomal recessive disease
Evidence codes: ISO sequence orthology

Genes annotated directly (1):
- Kiaa0586 (KIAA0586 homolog): ISO from OMIM; ISO from ClinVar PMID:16199547
